Organism: Homo sapiens
Source: ChEA3, ARCHS4 co-expression library
Content: the 300 genes whose expression follows the factor's most closely across public RNA-seq samples

Co-expressed genes (300):
RAB44 RNASE2 AZU1 ATP8B4 SRGN PRSS57 BAHCC1 GOLGA8N FUT4 HSH2D MS4A3 MPO SPNS3 MMP14 COL6A3 GNA15 RNASE3 LGALS1 TNFAIP6 GLIPR1 CLMP SERPINB8 ELANE CAP1 LOX
CLEC11A VIM ANGPTL4 BRD7P6 ITGA5 ANTXR2 ADA COL6A1 MYB PARVG MACROH2A1 PRRX1 CACNA2D4 CTSG NUCB2 TIMP1 HOMER3 NT5E COL6A2 AHRR NSMAF SLC17A9 VEGFC GSTO1 PLAUR
CXCL8 MEF2D CLC CCRL2 TMEM158 CXCL3 OSBPL5 PRTN3 CTSK RUNX1 PRAM1 NRROS GOLGA8J ITGA4 RCN3 ANXA5 TFEC GREM1 KMO SERPINB2 CHPF2 IRAK3 IL36G SLC75A1 P2RX1
ANKRD28 TRGJP1 TPM4 HGF SPN SERTAD2 MRC2 MSRB3 CALU PALM2AKAP2 NRIP3 MMP2 IGLL1 FN1 CLEC12A STING1 SMIM3 KCNAB2 TSPOAP1 CTHRC1 CHST11 DDR2 PIWIL4 MAP4K4 WNT5B
IGHVIII-11-1 YY1 TWIST2 APCDD1L GFI1 PRDM8 CEBPA PRELID2P1 CAT SERPINB10 FBN1 WNT5A SLC20A1 FRMD6 FGF5 PLEK PRRX2 MYO15B TGFBI ESYT2 EMILIN1 MXRA8 NDUFS6 FLT3 ARMC5
PCOLCE LTBP1 FOXL1 MYO7B INHBA PLXND1 MAFG AMPD3 EMILIN2 VASN FOSL2 LMO2 BID LOXL1 NRP1 LTBP2 EVA1B GLRX SLC43A3 C1QTNF4 HOXA9 CTSL EMB FNDC3B CD248
DRAM1 MSN IL1B ADAMTSL1 SLC2A6 CD63 GPR84 ADGRA2 ARSB CLCN7 ARHGAP4 EFEMP2 PCNPP3 FOXD1 PLIN3 MAN2B1 ARHGEF2 IL6 MSC TOP1MT ITGB1 MFSD2A CD109 MYADM BCL2A1
LAIR1 ADGRL4 RAB32 CDK6 TAC3 TUBB6 HLX MRGPRF RUNX2 MAT2A MCL1 NNMT CPA3 ERLIN1 TRAM2 NFIL3 RPS15AP34 RHOXF1P1 MAPKAPK3 FOSB HOXB3 DCN MED13L XYLT1 COL23A1
CARD9 FAM180A HTRA3 CCDC71L KDELR3 GFPT2 TLN1 PKD2 FAM114A1 H1-10 LOXL2 TTC7A LRRC15 SRPX TSPAN32 FES EMP1 PDGFRB ADAMTS2 HDC RECK PPP6R1 COL1A1 COL1A2 PTX3
ADORA2A GBE1 SNAI2 DIAPH2 ARL8B RASSF8 ADPGK CD33 GRK2 GPX8 IRF2BP2 CALR ECM1 NR3C1 SERPINB1 PNP MT2A SH3KBP1 ARSJ RPS27P16 LAMA4 ITGBL1 UACA SPOCD1 LPAR1
TARBP1 STYK1 LGALS9 ATP10A SH2B3 CERKL PPFIBP1 FSTL1 EMP3 PSTPIP2 CDH11 CLEC5A MEDAG IKBIP IRAK2 MICAL1 LATS2 MAPKAPK2 ANKRD13D UBE2E1 EXT1 LSR MYO9B P3H1 CFAP119
DOCK2 ZNF469 THBS2 CNRIP1 CAVIN3 CD34 LYZ NIBAN2 PIEZO1 CSGALNACT2 ATP13A3 RNF24 SEMA7A CAVIN1 AP1M2 TRGV6 CD59 SLC22A15 ETV6 HMGB3P10 SOD2 CD44 TENT5A ATP6V0B BMP1

Transcription factor: RFX8 (regulatory factor X8)
